Transcription factor: ZNF345 (zinc finger protein 345)
Species: Homo sapiens
Database: ChEA3 tissue library, retina
Content: genes co-expressed with the factor in samples of this tissue

Co-expressed genes (300):
PTCHD1, ACSM3, AKR1B10P2, CYP3A43, RP11-15B24.5, ZNF440, RP11-548K12.2, GEMIN6, MTND3P3, HNRNPA3P11, RP1-130L23.1, MTCO1P9, MTND3P2, TERB1, LILRB5, ANP32D, AKAP4, MTND5P7, FAM227B, GRAP2, TCAM1P, MTND2P24, OR10H3, MTCYBP3, CFAP97D1,
MTCYBP11, UGT1A7, RP11-461G12.2, ADAM2, RP11-353N4.5, ITPRID1, SLC36A3, AC115115.4, AXDND1, RP11-726G23.12, GOLGA2P9, RP11-15J23.1, MTCO3P5, OR4K8P, OVCH1, RPS2P45, MS4A8, SLC15A1, HNRNPA1P73, HSD3B1, BEND2, AC093166.3, DMBT1L1, MTND1P11, UBTFL11,
KRTAP21-4P, SCUBE2, SRRM1P3, SNX29P2, NBPF6, OR6C64P, G6PC1, SLC5A1, GAGE1, DEFB129, F9, TNFSF14, ADAM18, RP11-1109M24.14, OR4C7P, DNAJB7, RP11-77H9.1, TRIM72, KLF17, TRIM66, EXD1, RP11-797H7.1, SFT2D3, NLRP12, LRRC25,
CTD-2613O8.1, SLC7A9, RP11-30P21.2, SPATA31G1, SLC5A12, CSTL1, FOXI2, RAET1E, CASP5, TRPV6, CRTAM, CASP1P2, MTND2P21, ANTXRL, AC010967.1, SPDYE22P, OR10G3, TRPC6P1, FAM221B, HRH4, DDX3P3, RAB6C-AS1, CXorf51B, CCDC63, MTND5P19,
MTND4P27, A1CF, SCGB2B2, SPIN2A, PARP11, OR4A2P, SLC2A9, PYHIN5P, PTPN7, AC140725.7, SLC9B1P3, GABRA2, GOLGA6A, GALNTL5, AC107081.1, RP1-223H12.5, NCF1, SPATA31A7, OR7E115P, MTATP8P1, MTND2P22, DRC7, OR52A1, RGSL1, MTND3P9,
RPL34P3, UGT3A1, GFRAL, CIBAR1P2, XIRP2, IQCJ, BP-2189O9.2, OR2M7, AC004381.8, MTND4P26, TRBV7-3, AC015922.5, TRIM51FP, RERGL, DMC1, RP11-760D2.13, GGT3P, CYP2A6, KLK4, UBE2L5, MIXL1, SSX2B, MYBPC2, DNM1P34, HSPD1P3,
TSGA13, HLA-DRB6, KIR2DS2, AC068279.3, HNRNPA3P4, NME8, FAM110D, OR4C5, MTCO2P17, MTND3P25, POLR1G, IGHVII-20-3, LRRC37A11P, ACSM4, C8A, AC007204.3, CAGE1, MTND2P15, MTCO2P9, SSX1, ICOS, OR51H1, C8orf74, NR1H4, HMGB1P32,
LDLRAD1, CCR5, FCRL4, ADIPOQ, MTND6P22, MTND6P2, FTLP6, KRT126P, MTND4P33, AC019109.1, CTD-2132H18.5, SPATA31C1, NPIPB11, KRT42P, FER1L6, RPL21P135, RP11-1016B18.1, OR1J1, TMEM52B, POTEB3, TPRG1, MTCO2P8, SLC36A2, MTCO2P18, FAM27D1,
USP29, TLX1, SLC28A2, ZNF479, IGHV3OR16-10, IPCEF1, SPIB, RP11-189G24.2, CTB-95D12.1, CYP4A26P, RP11-226P1.1, RP4-673D20.3, OR1L8, IGHVII-44-3, RP11-526D8.7, KCNE1, MTND6P10, OR5I1, CD200R1L, TAS2R40, LRRC69, RP11-548K12.1, RP11-81A1.8, TBC1D21, OR10K2,
AC004019.10, ACSM5, RP11-403F21.4, RP11-208P4.1, RP11-12A20.7, ALG1L2, LPO, RP11-401E5.2, RP11-463C8.5, CTD-2126E3.5, GTF2IP7, TRIM43CP, HMGB3P11, AC110926.4, RP1-190J20.2, C11orf40, MTCO3P42, MTCO1P22, PATL2, POTEI, PON3, MCTP2, ACTG1P17, PLEKHG7, HNRNPA3P2,
SPACA7, LECT2, AIF1, IL22RA2, OR4K3, RP11-60C6.3, LINC03042, IZUMO3, FPR2, MTND4P30, SPZ1, PDLIM1P3, ASGR2, TNNI3, RP11-88L20.1, TRBV14, TGM3, FAM9B, OTOG, MTND1P35, APOC4-APOC2, GRID1, AC079325.6, AC007347.1, HTR3A,
HIGD1AP13, RP11-177B4.1, MTATP6P13, GLULP3, SERPINB4, IL2RB, HSPA8P13, MTCO2P1, CYP2C18, PIPSL, RP11-452D2.2, RSL24D1P2, AC016629.7, SPINK8, GOLGA6L1, RP3-521E19.3, MMAA, TMPRSS15, RP5-837O21.8, RP13-238N7.2, XXBAC-BPG637J10.3, MINAR2, RP11-344N17.15, RP11-457M11.6, RP11-696N14.3
